# interleukin-12 receptor activity

Organism: Bos taurus
Source: Gene Ontology annotations
Aspect: molecular function
Evidence codes: IEA electronic annotation; NAS non-traceable author statement

Combining with interleukin-12 and transmitting the signal from one side of the membrane to the other to initiate a change in cell activity.

Genes annotated directly (2):
- IL12RB1 (interleukin 12 receptor subunit beta 1): contributes to, IEA
- IL12RB2 (interleukin 12 receptor subunit beta 2): enables, NAS PMID:11777529

Identifier: GO:0016517
Synonyms: IL-12 receptor activity; IL-12R
Parent terms: is a cytokine receptor activity
